Organism: Mus musculus
Source: Enrichr library MGI Mammalian Phenotype 2017
Set type: genes associated with a phenotype

Genes (33):
Abcb10, Abcb4, Ace, Acta2, Adra1b, Adra1d, Agt, Agtr1a, Alpk3, Ckmt2, Cybb, Ddc, Drd3, Dusp1, Egln3, Ephx2, Ghr, Ighmbp2, Lepr, Mir145a, Nlrp6, Nos2, Nox1, Pdc, Ppara,
Ptger1, REN, Rgs5, Spp1, Slc12a1, Stk39, Vdr, Wnk4

Set: MP:0006264 decreased systemic arterial systolic blood pressure
